Organism: Homo sapiens
Source: Rat Genome Database disease ontology annotations
Evidence codes: IAGP association of genotype and phenotype; IEP expression pattern

Genes annotated directly (2):
- RNF43 (ring finger protein 43): IAGP from ClinVar PMID:25344691
- TFF1 (trefoil factor 1): IEP PMID:18283638

Further genes annotated to more specific terms (2):
RUNX1, CD44

Disease: signet ring cell adenocarcinoma
An adenocarcinoma that derives from epithelial cells originating in glandular tissue, which have signet ring appearance.
Identifier: DOID:3493
Synonyms: signet ring carcinoma; signet ring cell carcinoma
Parent terms: is a adenocarcinoma; is a Cystic, Mucinous, and Serous Neoplasms
Child terms with annotated genes: colon signet ring adenocarcinoma (1); Krukenberg carcinoma (1)
